# positive regulation of gene expression, epigenetic

Organism: Gallus gallus
Source: Gene Ontology annotations
Aspect: biological process
Evidence codes: IEA electronic annotation

An epigenetic process that increases gene expression at specific genomic regions through chromatin remodeling either by modifying higher order chromatin fiber structure, nucleosomal histones, or the cytosine DNA demethylation.

Genes annotated directly (2):
- ALKBH1 (alkB homolog 1, histone H2A dioxygenase): involved in, IEA
- ALKBH4 (alkB homolog 4, lysine demethylase): involved in, IEA

Further genes annotated to more specific terms (26):
A0A8V0X885, AICDA, APOBEC2, ARID5B, ASH2L, ATAD2, ATAD2B, ATF2, BRD7, EP300, GLYR1, KAT7, KDM5A, KMT2A, N6AMT1, NOC2L, OGG1, PHF2, PRMT3, RBM14, SGF29, SMARCB1, TET1, TET2, VPS72,
WBP2

Identifier: GO:0141137
Synonyms: activation of gene expression, epigenetic; up regulation of gene expression, epigenetic; up-regulation of gene expression, epigenetic; upregulation of gene expression, epigenetic
Parent terms: is a positive regulation of gene expression; is a epigenetic regulation of gene expression
Child terms with annotated genes: transcription initiation-coupled chromatin remodeling (26)
